Organism: Rattus norvegicus
Source: Rat Genome Database disease ontology annotations
Evidence codes: ISO sequence orthology

Genes annotated directly (2):
- Foxa2 (forkhead box A2): ISO from ClinVar PMID:25741868
- Lhx3 (LIM homeobox 3): ISO from CTD; ISO from OMIM; ISO from ClinVar PMID:16199547

Disease: combined pituitary hormone deficiency 3
A combined pituitary hormone deficiency that has material basis in homozygous mutation in the LHX3 gene on chromosome 9q34.
Identifier: DOID:0061021
Synonyms: COMBINED PITUITARY HORMONE DEFICIENCY TYPE 3; combined pituitary hormone deficiency with rigid cervical spine; CPHD3; NON-ACQUIRED COMBINED PITUITARY HORMONE DEFICIENCY; Non-acquired combined pituitary hormone deficiency-deafness-rigid cervical spine syndrome; NON-ACQUIRED COMBINED PITUITARY HORMONE DEFICIENCY WITH SPINE ABNORMALITIES
Parent terms: is a autosomal recessive disease; is a sensorineural hearing loss; is a combined pituitary hormone deficiency
